# S phase

Organism: Homo sapiens
Source: Enrichr library BioPlanet 2019
Set type: genes taking part in a curated pathway
Resource: https://tripod.nih.gov/bioplanet/

Genes (112):
- MNAT1 (MNAT1 component of CDK activating kinase)
- PSMF1 (proteasome inhibitor subunit 1)
- PSMD7 (proteasome 26S subunit, non-ATPase 7)
- PSMB8 (proteasome 20S subunit beta 8)
- PSMD6 (proteasome 26S subunit, non-ATPase 6)
- CCNE1 (cyclin E1)
- PSMD3 (proteasome 26S subunit, non-ATPase 3)
- CDC45 (cell division cycle 45)
- MYC (MYC proto-oncogene, bHLH transcription factor)
- CDC6 (cell division cycle 6)
- PSMA2 (proteasome 20S subunit alpha 2)
- ORC2 (origin recognition complex subunit 2)
- GINS4 (GINS complex subunit 4)
- ORC4 (origin recognition complex subunit 4)
- PSMB7 (proteasome 20S subunit beta 7)
- PSMB9 (proteasome 20S subunit beta 9)
- UBC (ubiquitin C)
- RB1 (RB transcriptional corepressor 1)
- PSMB5 (proteasome 20S subunit beta 5)
- POLE (DNA polymerase epsilon, catalytic subunit)
- MCM3 (minichromosome maintenance complex component 3)
- CDKN1A (cyclin dependent kinase inhibitor 1A)
- MAX (MYC associated transcriptional regulator X)
- PSMC3 (proteasome 26S subunit, ATPase 3)
- FZR1 (fizzy and cell division cycle 20 related 1)
- PSMC4 (proteasome 26S subunit, ATPase 4)
- POLD3 (DNA polymerase delta 3, accessory subunit)
- PSMA1 (proteasome 20S subunit alpha 1)
- PSMA3 (proteasome 20S subunit alpha 3)
- CCNH (cyclin H)
- MCM7 (minichromosome maintenance complex component 7)
- PSMB1 (proteasome 20S subunit beta 1)
- MCM2 (minichromosome maintenance complex component 2)
- ORC5 (origin recognition complex subunit 5)
- PSMD12 (proteasome 26S subunit, non-ATPase 12)
- PRIM2 (DNA primase subunit 2)
- PSMD9 (proteasome 26S subunit, non-ATPase 9)
- PSMD8 (proteasome 26S subunit, non-ATPase 8)
- CUL1 (cullin 1)
- CDK4 (cyclin dependent kinase 4)
- PSMD2 (proteasome 26S subunit ubiquitin receptor, non-ATPase 2)
- MCM5 (minichromosome maintenance complex component 5)
- PSMD1 (proteasome 26S subunit, non-ATPase 1)
- PSMA7 (proteasome 20S subunit alpha 7)
- POLD4 (DNA polymerase delta 4, accessory subunit)
- POLD1 (DNA polymerase delta 1, catalytic subunit)
- PRIM1 (DNA primase subunit 1)
- RPA1 (replication protein A1)
- PSMA4 (proteasome 20S subunit alpha 4)
- GINS2 (GINS complex subunit 2)
- CDC25A (cell division cycle 25A)
- CDK2 (cyclin dependent kinase 2)
- PSMA8 (proteasome 20S subunit alpha 8)
- PSMA6 (proteasome 20S subunit alpha 6)
- PSMC1 (proteasome 26S subunit, ATPase 1)
- RFC5 (replication factor C subunit 5)
- CKS1B (CDC28 protein kinase regulatory subunit 1B)
- PSMB2 (proteasome 20S subunit beta 2)
- PSMC5 (proteasome 26S subunit, ATPase 5)
- PSMD11 (proteasome 26S subunit, non-ATPase 11)
- PSMA5 (proteasome 20S subunit alpha 5)
- CCNA2 (cyclin A2)
- CDKN1B (cyclin dependent kinase inhibitor 1B)
- PSMB4 (proteasome 20S subunit beta 4)
- CCNE2 (cyclin E2)
- PSME4 (proteasome activator subunit 4)
- PSMD4 (proteasome 26S subunit ubiquitin receptor, non-ATPase 4)
- CDC25B (cell division cycle 25B)
- LIG1 (DNA ligase 1)
- UBB (ubiquitin B)
- RFC2 (replication factor C subunit 2)
- RFC4 (replication factor C subunit 4)
- MCM4 (minichromosome maintenance complex component 4)
- CDT1 (chromatin licensing and DNA replication factor 1)
- PSMB3 (proteasome 20S subunit beta 3)
- DNA2 (DNA replication helicase/nuclease 2)
- PSMB11 (proteasome subunit beta 11)
- RPA2 (replication protein A2)
- ORC6 (origin recognition complex subunit 6)
- PSMB6 (proteasome 20S subunit beta 6)
- PSMD5 (proteasome 26S subunit, non-ATPase 5)
- RPA3 (replication protein A3)
- PSME2 (proteasome activator subunit 2)
- POLA2 (DNA polymerase alpha 2, accessory subunit)
- MCM8 (minichromosome maintenance 8 homologous recombination repair factor)
- PSMD14 (proteasome 26S subunit, non-ATPase 14)
- WEE1 (WEE1 G2 checkpoint kinase)
- CDK7 (cyclin dependent kinase 7)
- POLE2 (DNA polymerase epsilon 2, accessory subunit)
- ORC3 (origin recognition complex subunit 3)
- CCNA1 (cyclin A1)
- GINS1 (GINS complex subunit 1)
- PSMC6 (proteasome 26S subunit, ATPase 6)
- RFC3 (replication factor C subunit 3)
- PSMD10 (proteasome 26S subunit, non-ATPase 10)
- PCNA (proliferating cell nuclear antigen)
- ORC1 (origin recognition complex subunit 1)
- PSME1 (proteasome activator subunit 1)
- PSMB10 (proteasome 20S subunit beta 10)
- POLD2 (DNA polymerase delta 2, accessory subunit)
- FEN1 (flap structure-specific endonuclease 1)
- PSMC2 (proteasome 26S subunit, ATPase 2)
- CCND1 (cyclin D1)
- PSMD13 (proteasome 26S subunit, non-ATPase 13)
- PSME3 (proteasome activator subunit 3)
- RPS27A (ribosomal protein S27a)
- RFC1 (replication factor C subunit 1)
- MCM6 (minichromosome maintenance complex component 6)
- SKP2 (S-phase kinase associated protein 2)
- SKP1 (S-phase kinase associated protein 1)
- POLA1 (DNA polymerase alpha 1, catalytic subunit)
- UBA52 (ubiquitin A-52 residue ribosomal protein fusion product 1)
